# epidermolytic palmoplantar keratoderma 2

Organism: Mus musculus
Source: Alliance of Genome Resources disease annotations
Evidence codes: IEA electronic annotation

An epidermolytic palmoplantar keratoderma that has material basis in heterozygous mutation in the KRT1 gene on chromosome 12q13.13.

Associated genes (1):
- Krt1 (keratin 1): implicated via orthology, IEA based on KRT1 (Hsa)

Identifier: DOID:0070551
Synonyms: EPPK2
Parent terms: is a autosomal dominant disease; is a epidermolytic palmoplantar keratoderma
